GO term: regulation of chromosome segregation
Species: Danio rerio
Database: Gene Ontology annotations
Description: Any process that modulates the frequency, rate or extent of chromosome segregation, the process in which genetic material, in the form of chromosomes, is organized and then physically separated and apportioned to two or more sets.
Identifier: GO:0051983
Parent terms: is a regulation of cell cycle process
Regulates: regulates chromosome segregation
Child terms with annotated genes: regulation of sister chromatid segregation (23); positive regulation of chromosome segregation (4); negative regulation of chromosome segregation (11); regulation of homologous chromosome segregation (1); regulation of chromosome separation (16)
Aspect: biological process
Evidence codes: IMP mutant phenotype; ISS sequence or structural similarity

Genes annotated directly (2):
- ppp2r2d (protein phosphatase 2, regulatory subunit B, delta): involved in, ISS
- gcna (germ cell nuclear acidic peptidase): acts upstream of or within, IMP PMID:31839537

Further genes annotated to more specific terms (27):
anapc1, anapc15, anapc2, anapc4, anapc5, anapc7, aurkb, bub1, bub1ba, bub1bb, cenpe, csnk2a2b, fbxo5, hormad1, irag2, kat2b, kntc1, mastl, ndc80, rcc2, rmi2, spdl1, tex14, ttk, znf207a,
znf207b, zwilch
